ZNF695 (zinc finger protein 695)
Homo sapiens, ChEA3 tissue library, retina

Content: genes co-expressed with the factor in samples of this tissue

Co-expressed genes (300):
RP11-491H9.3, ITPRIPL1, ZNF107, MCM10, FMO9P, BRCA2, HSPA6, MTCO2P15, RP11-503N18.5, PCDHA9, ZNF485, TFF2, CLDN18, POMK, PANO1, HLX, TERB2, DDX55, RP1-102G20.2, LIN9, RP11-72B4.2, FLVCR1, SYT14, SLC68A1, RNASEH2B,
PSMG4, TEX15, C6orf163, HMGB3P14, MYO1G, FAM163A, ARHGEF39, RP11-99A14.1, FANCE, TAS2R30, RP11-296O14.1, APOF, PNPT1, VRTN, DEPDC1B, RP11-365F18.3, PNPLA1, DCAF4L1, PKD2L2, EFCAB10, RP1-206D15.5, PFN1P2, SLIRP-OT1, SGO1, CES3,
MFSD2B, KNTC1, CDKAL1, DGKH, LRRC10, GS1-124K5.2, CHCHD4P5, ALKBH8, MTATP6P15, RP11-358L22.2, RP11-462B18.1, RP11-23J9.7, CEP152, TSSC2, SKP2, SERPINA10, RNF222, SAAL1, ZNF786, COX6CP17, DIP2C-AS1, ELOCP33, CAMKMT, MDS2, UCK2,
AC016909.2, AC017081.1, AC017081.3, RABIF, AACSP1, SLC25A5P5, TXNRD3, CNPY1, E2F2, MMP7, SAMD13, PAX5, POLR3D, DNAJA1P4, H2BC8, WDR12, RP11-668G10.2, AKR7L, OAZ3, MAGEB10, RPL23AP23, H3C12, RP11-753G20.2, KRTAP3-1, RP11-777B9.4,
ENPP6, ADAMTS8, KLB, PTCD3, SSUH2, RP11-545M17.2, EMC3-AS1, MDM4, RP1-34B20.19, RP11-192H23.4, AC004980.10, FANCD2, TTC13, SRFBP1, SLC26A8, GJD4, SNRPGP1, RP11-44F21.4, RP1-39G22.4, CD247, NUCLEOLINP1, CTD-2026D20.3, ESCO2, RP11-397P13.6, MTCO3P21,
RP11-567G24.1, NDUFB5P1, RPUSD4, H2BC27P, TPP2, TTN, ZNF99, RPSAP23, DNA2, AC000367.1, POLR3G, RP11-18B3.2, ZNF724, SLC25A6P5, POLHP1, PROX2, DEPDC4, ATL2, AC104304.4, DCAF13, ORC1, RUNX3, EIF3LP1, AP000866.1, ALG1L2,
SLC37A2, RPS4XP6, HELLS, CD19, DDX50P1, GDF7, RP11-746P2.3, PPAT, TIMM23B, PTPRVP, RP5-994D16.11, H2BC14, MTPAP, COL10A1, RP11-429P7.1, TRNT1, NEPNP, OTUD6A, CCDC150, ABCG5, AC073333.1, CDCA4P4, CIROZ, ANKRD45, RP11-308D16.2,
METTL21A, CAD, MDN1, AC131263.1, PABPC1P11, CELA3B, OR7E59P, AGMAT, ASB14, LRRC9, H3C11, AP003068.18, POLA2, FAM9C, RP11-762H8.2, OLAH, HAUS1P3, EXO1, NDUFAF4P4, SETP10, FTH1P25, RP11-313C15.2, H2AC16, AC090625.1, RP11-309P22.1,
BPHL, POM121L7P, SLC10A1, AHCTF1, SPDYE9, RP1-179N16.3, RP11-12A20.6, H4C4, CCDC15, MMS22L, RP11-617J18.1, PRIM2, ZBTB25, RAD51AP1P1, PRR13P2, OR2D3, RAD52, NDE1P2, ZYG11A, SCB-64M4.1, TATDN2P2, KB-1980E6.2, ZNF492, TBC1D7, FAM27E3,
BMS1P4, NDUFA3P3, RP11-34P1.1, RP11-345I18.4, GPR63, CBLIF, ZNF101P2, CROCCP2, HINT1P2, RP1-27O5.3, RP11-17E4.1, FMO8P, CCDC141, OR7E31P, LIN28B, RP11-583F2.1, GMFB, NUP153, CENPP, ZC3HAV1L, SYT15, RP4-673D20.3, DUSP28, VPS26BP1, RP1-62D2.4,
ERN2, CELP, H1-5, RP11-430C7.2, NME6, SCLY, RAD51, SAYSD1, BNIP3P37, RP5-1092L12.2, MSH2, RP11-333E13.4, AC090945.1, WDHD1, FAM86B1, ETF1P2, RP11-662B19.1, RP11-216M21.1, SLC60A2, ESYT3, MSH5, ATP6V1G1P7, NUDT19P4, SLC39A4, CTB-56J15.1,
H2BC26, ICAM4, AC007256.5, MTCO1P42, DMC1, AC243790.1, ANKRD18B, RP11-367O10.1, RIOK1, PRORSD1P, EXOC3L2, RP11-365D9.1, EBLN2, RP13-93L13.2, RP11-570L14.1, CCDC138, PUS7, SKA1, RP11-401E9.3, MTOR, RP11-613H2.1, PRIM1, PHOX2B, IL12B, C6orf52
